# adenylosuccinate synthase activity

Organism: Candida tropicalis MYA-3404
Source: Gene Ontology annotations
Aspect: molecular function
Evidence codes: IEA electronic annotation

Catalysis of the reaction: L-aspartate + GTP + IMP = N(6)-(1,2-dicarboxyethyl)-AMP + GDP + 3 H+ + phosphate.

Genes annotated directly (1):
- ADE12 (adenylosuccinate synthase): enables, IEA

Identifier: GO:0004019
Parent terms: is a ligase activity, forming carbon-nitrogen bonds
